Disease: autosomal recessive cutis laxa type IIIA
Species: Homo sapiens
Database: Alliance of Genome Resources disease annotations
Description: A autosomal recessive cutis laxa type III that has material basis in homozygous mutation in the ALDH18A1 gene on chromosome 10q24.
Identifier: DOID:0070132
Synonyms: ALDH18A1-RELATED DE BARSY SYNDROME; ARCL3A; CUTIS LAXA-CORNEAL CLOUDING-OLIGOPHRENIA SYNDROME; DE BARSY SYNDROME A
Parent terms: is a autosomal recessive cutis laxa type III
Evidence codes: IAGP association of genotype and phenotype

Associated genes (1):
- ALDH18A1 (aldehyde dehydrogenase 18 family member A1): implicated, IAGP PMID:25077174; IAGP
